Aneurysmal disease
Homo sapiens, Enrichr library DisGeNET

Set type: genes associated with a disease
Resource: https://www.disgenet.org

Genes (17):
ADA2 ATP7A CDKN2B FBN1 FOS FOSB IL6 JUN JUNB JUND MMP2 MMP3 PKP2 PRDX1 SERPINE1 SMAD2 SMAD3
